Organism: Homo sapiens
Source: miEAA, miRTarBase mature

microRNAs (2):
hsa-let-7b-5p, hsa-miR-7-5p

microRNA set: DUSP23
